Organism: Mus musculus
Source: miEAA, GO Annotations indirect mature

microRNAs (4):
mmu-miR-1192 mmu-miR-690 mmu-miR-24-3p mmu-miR-495-3p

microRNA set: motogenic signaling involved in postnatal olfactory bulb interneuron migration (GO:0021837)
